hereditary neutrophilia
Homo sapiens, Rat Genome Database disease ontology annotations

A leukocyte disease characterized by autosomal dominant inheritance of lifelong, persistent elevated neutrophil counts primarily consisting of segmented neutrophils that has material basis in heterozygous mutation in the colony stimulating factor 3 receptor (CSF3R) gene on chromosome 1p34.

Identifier: DOID:0090120
Parent terms: is a autosomal dominant disease; is a leukocyte disease
Evidence codes: EXP inferred from experiment; IAGP association of genotype and phenotype; ISS sequence or structural similarity

Genes annotated directly (1):
- CSF3R (colony stimulating factor 3 receptor): EXP from CTD; IAGP from ClinVar; IAGP from OMIM; 7 more
